dynein binding
Homo sapiens, Harmonizome dataset GO Molecular Function Annotations 2015

Interacting selectively and non-covalently with dynein, the multisubunit protein complex that is associated with microtubules. (Gene Ontology, GO_0045502)

Link: http://amigo.geneontology.org/amigo/term/GO:0045502
Set type: molecular function

Genes (19):
- HTT (huntingtin)
- BICD1 (BICD cargo adaptor 1)
- DNALI1 (dynein axonemal light intermediate chain 1)
- NEFH (neurofilament heavy chain)
- SMC3 (structural maintenance of chromosomes 3)
- KATNA1 (katanin catalytic subunit A1)
- KATNB1 (katanin regulatory subunit B1)
- PAFAH1B1 (platelet activating factor acetylhydrolase 1b regulatory subunit 1)
- CENPF (centromere protein F)
- SPTBN5 (spectrin beta, non-erythrocytic 5)
- GLUL (glutamate-ammonia ligase)
- DCTN1 (dynactin subunit 1)
- DNAAF5 (dynein axonemal assembly factor 5)
- ATMIN (ATM interactor)
- DYNC1H1 (dynein cytoplasmic 1 heavy chain 1)
- PPP1R42 (protein phosphatase 1 regulatory subunit 42)
- DNAAF1 (dynein axonemal assembly factor 1)
- SNCA (synuclein alpha)
- DCTN6 (dynactin subunit 6)
